negative regulation of membrane tubulation
Sus scrofa, Gene Ontology annotations

Any process that stops, prevents or reduces the frequency, rate or extent of membrane tubulation.

Identifier: GO:1903526
Synonyms: down regulation of membrane tubulation; down regulation of plasma membrane tubulation; down-regulation of membrane tubulation; down-regulation of plasma membrane tubulation; downregulation of membrane tubulation; downregulation of plasma membrane tubulation
Parent terms: is a negative regulation of cellular component organization; is a regulation of membrane tubulation
Regulates: negatively regulates plasma membrane tubulation
Aspect: biological process
Evidence codes: IEA electronic annotation

Genes annotated directly (1):
- DNM2 (dynamin 2): involved in, IEA
